Rala
Mus musculus, miEAA, miRTarBase mature

microRNAs (3):
- mmu-miR-34b-5p
- mmu-miR-3072-3p
- mmu-miR-301b-3p
